Organism: Mus musculus
Source: RegNetwork

Targets (10):
Egln1, Hif1a, Elob, Ube2d1, Egln3, Vhl, Eloc, Ca9, Vegfa, Epo

Regulator: Hif3a (hypoxia inducible factor 3, alpha subunit)
